TOX4 (Homo sapiens): relations recorded in curated interaction databases

TOX4 interacts with A2ML1 (IntAct/BioGRID) [PMID 28514442]; ADARB1 (BioGRID) [PMID 32433965]; ALOX12B (IntAct/BioGRID) [PMID 28514442, 33961781]; ARHGAP26 (IntAct/BioGRID) [PMID 32203420]; ATF1 (BioGRID) [PMID 29884807, 35271311]; ATXN1 (IntAct/BioGRID/HPRD) [PMID 16713569, 32814053]; ATXN2L (BioGRID) [PMID 24981860]; BANP (IntAct/BioGRID) [PMID 25416956, 26871637, 32296183]; C1orf35 (BioGRID) [PMID 24981860]; CBX4 (BioGRID) [PMID 24981860]; CCBE1 (IntAct/BioGRID) [PMID 21988832]; CCNT1 (IntAct/BioGRID) [PMID 24981860]; CCNT2 (BioGRID) [PMID 24981860]; CDK9 (BioGRID) [PMID 24981860]; CEP63 (IntAct) [PMID 35709258]; CPSF6 (BioGRID) [PMID 35271311]; CPSF7 (BioGRID) [PMID 24981860]; CREB1 (IntAct/BioGRID) [PMID 20936779]; CSNK1D (BioGRID) [PMID 24981860]; CST6 (IntAct/BioGRID) [PMID 28514442]; CTR9 (IntAct/BioGRID) [PMID 26496610]; CTTN (BioGRID) [PMID 24981860]; DDX42 (BioGRID) [PMID 24981860]; ELAVL1 (BioGRID) [PMID 19322201]; EPB41L2 (BioGRID) [PMID 24981860].
TOX4 interacts with EXOSC10 (BIND/BioGRID/HPRD) [PMID 15231747]; FAM76A (BioGRID) [PMID 24981860]; FAM76B (BioGRID) [PMID 24981860]; FAM98A (BioGRID) [PMID 24981860]; FGFR1OP2 (BioGRID) [PMID 22939629]; FIP1L1 (BioGRID) [PMID 24981860]; FNDC3B (IntAct/BioGRID) [PMID 25416956, 32296183]; FTL (BioGRID) [PMID 22939629]; FUS (BioGRID) [PMID 29884807, 35271311]; GATA3 (IntAct/BioGRID) [PMID 34591612]; GEMIN6 (IntAct/BioGRID) [PMID 25416956]; H2BC21 (BioGRID) [PMID 35271311]; H4C1 (BioGRID) [PMID 30804502]; H4C11 (BioGRID) [PMID 30804502]; H4C12 (BioGRID) [PMID 30804502]; H4C13 (BioGRID) [PMID 30804502]; H4C14 (BioGRID) [PMID 30804502]; H4C15 (BioGRID) [PMID 30804502]; H4C16 (BioGRID) [PMID 30804502]; H4C2 (BioGRID) [PMID 30804502]; H4C3 (BioGRID) [PMID 30804502]; H4C4 (BioGRID) [PMID 30804502]; H4C5 (BioGRID) [PMID 30804502]; H4C6 (BioGRID) [PMID 30804502]; H4C8 (BioGRID) [PMID 30804502].
TOX4 interacts with H4C9 (BioGRID) [PMID 30804502]; HDAC1 (BioGRID) [PMID 34709266]; HDLBP (BioGRID) [PMID 36244648]; HEXIM1 (IntAct/BioGRID) [PMID 24981860]; HIPK3 (IntAct/BioGRID/HPRD) [PMID 15231748]; HNRNPA1L2 (IntAct/BioGRID) [PMID 26496610]; HSPA4 (BioGRID) [PMID 20516061, 22939629]; HSPA8 (BioGRID) [PMID 32687490]; HSPB1 (IntAct/BioGRID) [PMID 25277244]; HUWE1 (BioGRID) [PMID 25147182]; IFNA1 (IntAct/BioGRID) [PMID 28514442, 33961781]; IFNA13 (IntAct/BioGRID) [PMID 28514442, 33961781]; KBTBD4 (BioGRID) [PMID 33417871]; KDM5C (IntAct/BioGRID) [PMID 26496610]; KLK7 (IntAct/BioGRID) [PMID 28514442]; KMT5C (IntAct/BioGRID) [PMID 24981860]; KPRP (IntAct/BioGRID) [PMID 28514442, 33961781]; LMNA (BioGRID) [PMID 22412018]; LRPAP1 (BioGRID) [PMID 24981860]; MDC1 (IntAct) [PMID 29656893]; MEPCE (BioGRID) [PMID 24981860]; METTL17 (BioGRID) [PMID 24981860]; MFAP1 (BioGRID) [PMID 24981860]; MKI67 (IntAct/BioGRID) [PMID 26949251]; MYC (BioGRID) [PMID 30415952].
TOX4 interacts with MYL7 (IntAct/BioGRID) [PMID 25416956]; NAA40 (BioGRID) [PMID 33916271]; NR2C2 (BioGRID) [PMID 30463901]; NSD2 (BioGRID) [PMID 31248990]; NSRP1 (BioGRID) [PMID 24981860]; NUDT21 (BioGRID) [PMID 24981860]; NUFIP2 (BioGRID) [PMID 24981860]; PHF21A (BioGRID) [PMID 34709266]; PLEKHA4 (BioGRID) [PMID 31091453]; POP1 (BioGRID) [PMID 24981860]; PPIL4 (BioGRID) [PMID 24981860]; PPP1CA (IntAct/BioGRID) [PMID 20516061, 24981860, 27880917, 28330616, 29669786]; PPP1CB (IntAct/BioGRID) [PMID 20516061, 24981860, 26496610, 27880917, 28330616]; PPP1CC (IntAct/BioGRID) [PMID 20516061, 24366813, 28330616, 30344098]; PPP1R10 (IntAct/BioGRID) [PMID 20516061, 24981860, 28514442, 33961781]; PPP1R21 (IntAct/BioGRID) [PMID 26496610]; PPP1R3A (BioGRID) [PMID 24366813]; PRP4K (BioGRID) [PMID 24981860]; PRPF38A (BioGRID) [PMID 24981860]; PRPF40A (BioGRID) [PMID 24981860]; PSPC1 (BioGRID) [PMID 24981860]; QRICH1 (IntAct/BioGRID) [PMID 32296183]; RAD18 (BioGRID) [PMID 31076518]; RAF1 (BioGRID) [PMID 36244648]; RBM15B (BioGRID) [PMID 24981860].
TOX4 interacts with RBM25 (BioGRID) [PMID 24981860]; RCOR1 (BioGRID) [PMID 34709266]; RHBDD1 (BioGRID) [PMID 31177093]; RHBDF2 (BioGRID) [PMID 31177093]; RPN1 (BioGRID) [PMID 32788342]; RPS19 (BioGRID) [PMID 24981860]; SART1 (BioGRID) [PMID 24981860]; SBSN (BioGRID) [PMID 33961781]; SERPINA12 (IntAct/BioGRID) [PMID 28514442, 33961781]; SERPINB8 (IntAct/BioGRID) [PMID 28514442, 33961781]; SF3A1 (BioGRID) [PMID 22939629]; SF3A3 (BioGRID) [PMID 22939629]; SF3B1 (BioGRID) [PMID 22939629]; SF3B2 (BioGRID) [PMID 22939629]; SF3B5 (BioGRID) [PMID 22939629]; SNIP1 (BioGRID) [PMID 24981860]; SNRPA (BioGRID) [PMID 35271311]; SNRPB (BioGRID) [PMID 35271311]; SNRPC (BioGRID) [PMID 35271311]; SNRPF (BioGRID) [PMID 35271311]; SNW1 (IntAct/BioGRID) [PMID 20467437]; SRP9 (BioGRID) [PMID 35271311]; SRSF11 (BioGRID) [PMID 22939629]; SSRP1 (BioGRID) [PMID 35271311]; STK17B (IntAct/BioGRID) [PMID 26496610].
TOX4 interacts with STRN4 (BioGRID) [PMID 22939629]; SUPT5H (BioGRID) [PMID 35271311]; TACO1 (BioGRID) [PMID 24981860]; TAF1 (BIND) [PMID 12808131]; TAF2 (BioGRID) [PMID 24981860]; TBX6 (IntAct/BioGRID) [PMID 24722188, 25416956, 32296183]; TERF1 (BioGRID) [PMID 20811636]; TERF2 (BioGRID) [PMID 20811636]; TIPARP (BioGRID) [PMID 35439318]; TOP1 (BioGRID) [PMID 35271311]; TOX2 (IntAct/BioGRID) [PMID 28514442, 33961781]; TP53 (IntAct/BioGRID) [PMID 34591612]; TRIM67 (BioGRID) [PMID 36215168]; TXNIP (BioGRID) [PMID 27437069]; VIM (BioGRID) [PMID 20516061]; WDR82 (IntAct/BioGRID) [PMID 20516061, 24981860]; XRCC6 (BioGRID) [PMID 30585729]; YY1 (BioGRID) [PMID 24981860]; ZBTB10 (BioGRID) [PMID 30629181]; ZMYND19 (IntAct/BioGRID) [PMID 25416956, 32296183]; ZNF512B (IntAct/BioGRID) [PMID 15231748]; ZRANB1 (BioGRID) [PMID 35944360].